Organism: Candida tropicalis MYA-3404
Source: Gene Ontology annotations
Aspect: biological process
Evidence codes: IEA electronic annotation

Genes annotated directly (1):
- CTRG_02669 (DNA-dependent ATPase): acts upstream of or within, IEA

GO term: positive regulation of mating type switching
Any process that activates or increases the frequency, rate or extent of mating type switching.
Identifier: GO:0031496
Synonyms: up regulation of mating type switching; up-regulation of mating type switching; upregulation of mating type switching
Parent terms: is a regulation of mating type switching; is a positive regulation of developmental process; is a positive regulation of reproductive process
Regulates: positively regulates mating type switching
